GO term: intracellular protein localization
Species: Candida albicans SC5314
Database: Gene Ontology annotations
Description: Any process in which a protein is transported to, or maintained in, a specific location.
Identifier: GO:0008104
Synonyms: cellular protein localisation; cellular protein localization; protein localisation
Parent terms: is a macromolecule localization
Child terms with annotated genes: intracellular protein transport (182); protein transport (220); protein import into peroxisome matrix, docking (5); protein localization to organelle (154); protein localization to phagophore assembly site (7); maintenance of protein location (7); protein insertion into membrane (17); protein localization to membrane (29); protein localization to cell division site (2); protein localization to bud neck (4); protein localization to cell tip (2); protein localization to cell periphery (24)
Aspect: biological process
Evidence codes: IBA biological aspect of ancestor; IEA electronic annotation; IGI genetic interaction; IMP mutant phenotype

Genes annotated directly (8):
- CAALFM_C307770CA (uncharacterized protein): acts upstream of or within, IEA
- BUD6 (Bud6p): acts upstream of or within, IMP PMID:15976451
- URE2 (Ure2p): acts upstream of or within, IGI with SGD:S000005173 PMID:12177423
- SPA2 (Spa2p): acts upstream of or within, IMP PMID:15976451
- CDC11 (septin): acts upstream of or within, IMP PMID:16858141
- CDC10 (septin): acts upstream of or within, IMP PMID:16858141 | involved in, IBA
- BCY1 (cAMP-dependent protein kinase regulatory subunit): acts upstream of or within, IGI with CGD:CAL0006348 PMID:14871949
- MOB1 (Mob1p): acts upstream of or within, IEA

Genes annotated directly: involved in, IBA (9):
BMH1, CAALFM_C400170WA, CAALFM_CR01080WA, CDC12, CDC3, EXO84, IST1, RAX1, SPR3

Further genes annotated to more specific terms (278):
ACF2, APE2, APL1, APL2, APL4, APL5, APM1, APM4, APS3, ARF1, ARF2, ARF3, ARL1, ARL3, ATG13, ATG18, ATG9, AXL1, BNI1, BRO1, BUD7, CAALFM_C100320WA, CAALFM_C100460WA, CAALFM_C100660CA, CAALFM_C100920WA,
CAALFM_C101490WA, CAALFM_C102240WA, CAALFM_C102760WA, CAALFM_C103330CA, CAALFM_C103400WA, CAALFM_C103470CA, CAALFM_C105630CA, CAALFM_C105660CA, CAALFM_C107590CA, CAALFM_C107690CA, CAALFM_C108110WA, CAALFM_C109950CA, CAALFM_C110420CA, CAALFM_C111250WA, CAALFM_C111800CA, CAALFM_C200320WA, CAALFM_C201220WA, CAALFM_C202000WA, CAALFM_C202410WA, CAALFM_C202720WA, CAALFM_C203410WA, CAALFM_C204730WA, CAALFM_C205220CA, CAALFM_C205270WA, CAALFM_C205290CA,
CAALFM_C205530CA, CAALFM_C206620WA, CAALFM_C209930WA, CAALFM_C301720CA, CAALFM_C302080WA, CAALFM_C306050CA, CAALFM_C306440WA, CAALFM_C306750WA, CAALFM_C400320CA, CAALFM_C400410WA, CAALFM_C402460WA, CAALFM_C402920WA, CAALFM_C403560WA, CAALFM_C403850WA, CAALFM_C403930CA, CAALFM_C404440WA, CAALFM_C405180CA, CAALFM_C405350WA, CAALFM_C405810WA, CAALFM_C406650WA, CAALFM_C406810CA, CAALFM_C500150CA, CAALFM_C500350CA, CAALFM_C501900CA, CAALFM_C502210WA,
CAALFM_C502830WA, CAALFM_C503550WA, CAALFM_C504150CA, CAALFM_C504550WA, CAALFM_C504620CA, CAALFM_C504960WA, CAALFM_C505460CA, CAALFM_C600240CA, CAALFM_C600430CA, CAALFM_C601210WA, CAALFM_C602020CA, CAALFM_C602720CA, CAALFM_C603180CA, CAALFM_C603300CA, CAALFM_C603520CA, CAALFM_C604120CA, CAALFM_C604440CA, CAALFM_C700340CA, CAALFM_C700790WA, CAALFM_C701600WA, CAALFM_C701660CA, CAALFM_C702470CA, CAALFM_C702630WA, CAALFM_C703800WA, CAALFM_C704150WA,
CAALFM_CR00890CA, CAALFM_CR01260WA, CAALFM_CR01350CA, CAALFM_CR01490CA, CAALFM_CR02610CA, CAALFM_CR02630CA, CAALFM_CR02700WA, CAALFM_CR03260WA, CAALFM_CR03600CA, CAALFM_CR03960CA, CAALFM_CR04020CA, CAALFM_CR05310WA, CAALFM_CR05900WA, CAALFM_CR05970CA, CAALFM_CR06520CA, CAALFM_CR06850CA, CAALFM_CR06920WA, CAALFM_CR08330WA, CAALFM_CR10020CA, CBK1, CDC14, CDC48, CHC1, CLC1, CMD1,
COR1, CRM1, CSU57, CUP5, DJP1, ECM21, EFR3, EMP24, EMP70, ENT3, ERP5, ERV25, FMP28, GDI1, GEA2, GGA2, GSP1, HSE1, IMP1, IMP2, INT1, IPL1, KAP120, KAR2, KIC1,
LKH1, MAS1, MAS2, MDJ2, MDM10, MEC1, MGE1, MIM1, MON2, MPS1, MTR10, MTW1, MYO2, NCE102, NMD5, NMT1, NSP1, NTF2, NUM11, NUP159, NUP188, NUP60, NUP82, NUP84, NUP85,
OCT1, PAM16, PAM17, PAM18, PDR6, PEP1, PEP12, PEP3, PEP7, PEP8, PEX1, PEX12, PEX13, PEX14, PEX19, PEX2, PEX3, PEX4, PEX5, PEX6, PEX7, PGA10, PGA63, PIKA, PIKALPHA,
POM152, RAS1, RBT5, RGD1, RIC1, RIM8, ROD1, RSP5, SAM37, SAM50, SAM51, SAR1, SEC1, SEC13, SEC15, SEC18, SEC21, SEC23, SEC24, SEC26, SEC27, SEC34, SEC4, SEC61, SEC62,
SEC9, SEP7, SFH5, SNF7, SNX4, SPR28, SRP101, SRP54, SSH1, SSO2, STU2, SYN8, SYS1, TIM17, TIM21, TIM23, TIM44, TIM50, TLG2, TOM20, TOM22, TOM40, TOM7, TOM70, UBC13,
UBI4, USO1, VAC7, VAM3, VPS1, VPS11, VPS15, VPS16, VPS17, VPS2, VPS20, VPS21, VPS22, VPS23, VPS24, VPS27, VPS28, VPS33, VPS35, VPS36, VPS4, VPS41, VTI1, YDJ1, YPT1,
YPT31, YPT52, YPT53
